integrin alpha8-beta1 complex (GO:0034678)
Homo sapiens, miEAA, GO Annotations indirect mature

microRNAs (56):
- hsa-miR-106a-5p
- hsa-miR-106b-5p
- hsa-miR-124-3p
- hsa-miR-130b-3p
- hsa-miR-134-5p
- hsa-miR-143-3p
- hsa-miR-17-5p
- hsa-miR-183-3p
- hsa-miR-183-5p
- hsa-miR-186-5p
- hsa-miR-1910-5p
- hsa-miR-192-5p
- hsa-miR-20a-5p
- hsa-miR-20b-5p
- hsa-miR-2114-5p
- hsa-miR-215-5p
- hsa-miR-218-5p
- hsa-miR-221-5p
- hsa-miR-223-3p
- hsa-miR-25-3p
- hsa-miR-29a-3p
- hsa-miR-29b-3p
- hsa-miR-29c-3p
- hsa-miR-3529-3p
- hsa-miR-3609
- hsa-miR-3622b-5p
- hsa-miR-375-3p
- hsa-miR-3910
- hsa-miR-4292
- hsa-miR-4308
- hsa-miR-4452
- hsa-miR-4493
- hsa-miR-4521
- hsa-miR-455-3p
- hsa-miR-4697-3p
- hsa-miR-4709-3p
- hsa-miR-4720-5p
- hsa-miR-4796-3p
- hsa-miR-4799-3p
- hsa-miR-519d-3p
- hsa-miR-526b-3p
- hsa-miR-548ah-5p
- hsa-miR-548at-5p
- hsa-miR-548az-5p
- hsa-miR-548n
- hsa-miR-548t-5p
- hsa-miR-5588-5p
- hsa-miR-605-3p
- hsa-miR-6126
- hsa-miR-615-3p
- hsa-miR-6791-5p
- hsa-miR-6844
- hsa-miR-769-5p
- hsa-miR-8073
- hsa-miR-9-3p
- hsa-miR-93-5p
